tRNA (N(6)-L-threonylcarbamoyladenosine(37)-C(2))-methylthiotransferase activity
Danio rerio, Gene Ontology annotations

Catalysis of the reaction: N(6)-L-threonylcarbamoyladenosine(37) in tRNA + [sulfur carrier]-SH + AH2 + 2 S-adenosyl-L-methionine = 2-methylsulfanyl-N(6)-L-threonylcarbamoyladenosine(37) in tRNA + [sulfur carrier]-H + 5'-deoxyadenosine + L-methionine + A + S-adenosyl-L-homocysteine + 2 H+.

Identifier: GO:0035598
Synonyms: N6-threonylcarbomyladenosine methylthiotransferase activity; t6A methylthiotransferase activity
Parent terms: is a methylthiotransferase activity; is a catalytic activity, acting on a tRNA
Aspect: molecular function
Evidence codes: IBA biological aspect of ancestor; IEA electronic annotation; ISS sequence or structural similarity

Genes annotated directly (1):
- cdkal1 (CDKAL1 threonylcarbamoyladenosine tRNA methylthiotransferase): enables, IEA; ISS; IBA
